Organism: Rattus norvegicus
Source: Rat Genome Database disease ontology annotations
Evidence codes: IDA direct assay; IEP expression pattern; ISO sequence orthology

Genes annotated directly (11):
- Mmp9 (matrix metallopeptidase 9): ISO from CTD PMID:16700817
- Glul (glutamate-ammonia ligase): IEP PMID:29457680
- Qdpr (quinoid dihydropteridine reductase): IEP PMID:2359144
- Mt4 (metallothionein 4): ISO from CTD PMID:19921116
- Vdr (vitamin D receptor): ISO from CTD PMID:20692022
- Alad (aminolevulinate dehydratase): IDA PMID:16597373; IEP PMID:19647414; ISO from CTD PMID:21396434
- Xpo5 (exportin 5): ISO from CTD PMID:28042866
- Nqo1 (NAD(P)H quinone dehydrogenase 1): treatment, IEP PMID:28178683
- Hfe (homeostatic iron regulator): ISO from CTD PMID:20659343
- Xrcc3 (X-ray repair cross complementing 3): ISO from CTD PMID:23803535
- Ryr1 (ryanodine receptor 1): ISO PMID:30661027

Further genes annotated to more specific terms (2):
- Ep300 (EP300 lysine acetyltransferase)
- Slc6a1 (solute carrier family 6 member 1)

Disease: Lead Poisoning
Poisoning that results from chronic or acute ingestion, injection, inhalation, or skin absorption of LEAD or lead compounds.
Identifier: DOID:9008914
Synonyms: Lead Poisonings
Parent terms: is a Poisoning
Child terms with annotated genes: Nervous System Lead Poisoning (3)
